Organism: Homo sapiens
Source: Harmonizome dataset HMDB Metabolites of Enzymes
Set type: metabolite
Association: protein-metabolite associations by manual literature curation
Measurement: association by literature curation

Genes (77):
ABCB4, APOA5, ARFGAP1, ATP10A, ATP10B, ATP10D, ATP11A, ATP11B, ATP11C, ATP8A1, ATP8A2, ATP8B1, ATP8B2, ATP8B3, ATP8B4, ATP9A, BDH1, CEPT1, CHKA, CHPT1, CLC, LCAT, LPCAT1, LPCAT2, LPCAT3,
LRAT, LYPLA1, LYPLA2, MOGAT2, PCTP, PCYT1A, PCYT1B, PEBP1, PEBP4, PEMT, PITPNA, PITPNB, PITPNM1, PITPNM2, PITPNM3, PLA2G10, PLA2G12A, PLA2G12B, PLA2G15, PLA2G1B, PLA2G2A, PLA2G2C, PLA2G2D, PLA2G2E, PLA2G2F,
PLA2G3, PLA2G4A, PLA2G4B, PLA2G4C, PLA2G4D, PLA2G4E, PLA2G4F, PLA2G5, PLA2G6, PLB1, PLCD3, PLD1, PLD2, PLD3, PLD4, PLD6, PLSCR1, PLSCR2, PLSCR3, PLSCR4, PLSCR5, PLTP, PNPLA6, PTDSS1, SCGB1A1,
SGMS1, SGMS2

Gene list: PC(16:1(9Z)/18:1(9Z))
Link: http://www.hmdb.ca/metabolites/HMDB08005
